GO term: protein-lysine-acetyltransferase activity
Species: Mus musculus
Database: Gene Ontology annotations
Description: Catalysis of the reaction: L-lysyl-[protein] + acetyl-CoA = N6-acetyl-L-lysyl-[protein] + CoA + H+.
Identifier: GO:0061733
Synonyms: peptide-lysine-acetyltransferase activity; peptide-lysine-N-acetylase activity; peptide-lysine-N-acetyltransferase activity; protein acetylase activity; protein acetyltransferase activity; protein-lysine-N-acetylase activity
Parent terms: is a protein N-acetyltransferase activity
Child terms with annotated genes: histone acetyltransferase activity (39); tubulin N-acetyltransferase activity (1)
Aspect: molecular function
Evidence codes: EXP inferred from experiment; IBA biological aspect of ancestor; IDA direct assay; IEA electronic annotation; IGI genetic interaction; ISO sequence orthology; ISS sequence or structural similarity; TAS traceable author statement

Genes annotated directly (19):
- Crebbp (CREB binding protein): enables, EXP PMID:15220471; EXP PMID:37770430; TAS; IEA; 1 more
- Nat8f3 (N-acetyltransferase 8 (GCN5-related) family member 3): enables, EXP PMID:25123547; IEA; ISO
- Naa50 (N(alpha)-acetyltransferase 50, NatE catalytic subunit): enables, ISS; IBA; IEA; ISO
- Kat7 (K(lysine) acetyltransferase 7): enables, EXP PMID:31827282; IEA
- Nat8 (N-acetyltransferase 8 (GCN5-related)): enables, ISS; IEA; ISO
- Bloc1s1 (biogenesis of lysosomal organelles complex-1, subunit 1): enables, ISS; IEA; ISO
- Esco1 (establishment of sister chromatid cohesion N-acetyltransferase 1): enables, ISS; IBA; IEA; ISO
- Abhd14b (abhydrolase domain containing 14b): enables, ISS; IEA
- Kat2b (K(lysine) acetyltransferase 2B): enables, IDA (part of positive regulation of transcription by RNA polymerase II; occurs in hepatocyte; occurs in nucleus; has output Mlxipl; directly positively regulates DNA-binding transcription activator activity, RNA polymerase II-specific) PMID:21084751; IGI with Mlxipl (part of positive regulation of transcription by RNA polymerase II; occurs in hepatocyte; occurs in nucleus; has output Mlxipl; directly positively regulates DNA-binding transcription activator activity, RNA polymerase II-specific) PMID:21084751; IEA; ISS; 1 more
- Kat6a (K(lysine) acetyltransferase 6A): enables, IEA; ISO
- Nat8f7 (N-acetyltransferase 8 (GCN5-related) family member 7): enables, EXP PMID:25123547; IEA; ISO
- Kat6b (K(lysine) acetyltransferase 6B): enables, EXP PMID:10821753; IEA; ISS; ISO
- Kat8 (K(lysine) acetyltransferase 8): enables, IDA (has input Irf3; part of negative regulation of type I interferon production) PMID:30842237; EXP PMID:31576060; IDA (has input Pax7; part of positive regulation of skeletal muscle satellite cell differentiation) PMID:34059674; IDA (has input Cox17; occurs in mitochondrion) PMID:37813994; 3 more
- Naa10 (N(alpha)-acetyltransferase 10, NatA catalytic subunit): enables, IEA; ISO
- Ep300 (E1A binding protein p300): enables, IDA PMID:25200183; EXP PMID:28576496; IDA (has input Prdm16; part of negative regulation of brown fat cell differentiation) PMID:35075301; EXP PMID:37770430; 3 more
- Esco2 (establishment of sister chromatid cohesion N-acetyltransferase 2): enables, ISS; IBA; IEA; ISO
- Kat5 (K(lysine) acetyltransferase 5): enables, IDA PMID:22539723; EXP PMID:29765047; IDA (has input Bmal1) PMID:31294688; IEA; 1 more
- Clock (clock circadian regulator): enables, TAS; IEA
- Kat2a (K(lysine) acetyltransferase 2A): enables, IEA; ISO

Genes annotated directly: enables, IEA (5):
Ncoa3, Ncoa1, Naa60, Mcm3ap, Cdyl

Genes annotated directly: enables, IEA; ISS; ISO (4):
Gtf2b, Gtf3c4, Hat1, Taf1

Genes annotated directly: enables, ISO (4):
- Nat8f1 (N-acetyltransferase 8 (GCN5-related) family member 1)
- Nat8f2 (N-acetyltransferase 8 (GCN5-related) family member 2)
- Nat8f4 (N-acetyltransferase 8 (GCN5-related) family member 4)
- Nat8f5 (N-acetyltransferase 8 (GCN5-related) family member 5)

Further genes annotated to more specific terms (21):
Ing3 Med24 Meaf6 Taf9 Kat14 Mettl8 Oga Brca2 Atat1 Naa40 Ing4 Brd1 Jade1 Usp22 Atf2 Brpf3 Phf10 Tada2a Jade2 Taf10 Brpf1
